GO term: positive regulation of protein localization to endoplasmic reticulum
Species: Mus musculus
Database: Gene Ontology annotations
Description: Any process that activates or increases the frequency, rate or extent of protein localization to endoplasmic reticulum.
Identifier: GO:1905552
Synonyms: positive regulation of protein localisation in endoplasmic reticulum; positive regulation of protein localization in endoplasmic reticulum; positive regulation of protein localization in ER; up regulation of protein localisation in endoplasmic reticulum; up regulation of protein localization in endoplasmic reticulum; up regulation of protein localization in ER
Parent terms: is a positive regulation of protein localization; is a regulation of protein localization to endoplasmic reticulum
Regulates: positively regulates protein localization to endoplasmic reticulum
Aspect: biological process
Evidence codes: IDA direct assay; IEA electronic annotation; ISO sequence orthology

Genes annotated directly (3):
- Akt1 (Akt serine/threonine kinase 1): involved in, IEA; ISO
- Ddrgk1 (DDRGK domain containing 1): involved in, IDA (has input Ufm1; occurs in type B pancreatic cell) PMID:21494687
- Rtn4 (reticulon 4): involved in, IEA; ISO
